Organism: Homo sapiens
Source: ENCODE eCLIP, as collected in the RBP Gene Set Collection v1.0
Content: genes whose RNA carries reproducible eCLIP peaks of the protein in the named cell line

Bound RNAs (111):
- AGBL5 (AGBL carboxypeptidase 5)
- ANKRD11 (ankyrin repeat domain 11)
- AP2A2 (adaptor related protein complex 2 subunit alpha 2)
- ATG16L1 (autophagy related 16 like 1)
- BCL6 (BCL6 transcription repressor)
- BSG (basigin (Ok blood group))
- CBFA2T3 (CBFA2/RUNX1 partner transcriptional co-repressor 3)
- CEP295 (centrosomal protein 295)
- CHD8 (chromodomain helicase DNA binding protein 8)
- CTBP1 (C-terminal binding protein 1)
- CWF19L1 (CWF19 like cell cycle control factor 1)
- DAZAP1 (DAZ associated protein 1)
- DOT1L (DOT1 like histone lysine methyltransferase)
- EGFL7 (EGF like domain multiple 7)
- EIF1AX (eukaryotic translation initiation factor 1A X-linked)
- EIF4A2 (eukaryotic translation initiation factor 4A2)
- EPB41L4A-AS1 (EPB41L4A antisense RNA 1)
- FASTKD4 (FASTK mitochondrial RNA regulator 4)
- FUS (FUS DNA/RNA binding protein)
- GAS5 (growth arrest specific 5)
- GET4 (guided entry of tail-anchored proteins factor 4)
- GNL3 (G protein nucleolar 3)
- GSE1 (Gse1 coiled-coil protein)
- GUSBP18 (GUSB pseudogene 18)
- HNRNPH1 (heterogeneous nuclear ribonucleoprotein H1)
- IER2 (immediate early response 2)
- KCNQ1OT1 (KCNQ1 opposite strand/antisense transcript 1)
- KDM4B (lysine demethylase 4B)
- KPNA4 (karyopherin subunit alpha 4)
- LINC00240 (long independently transcribed non-coding RNA 240)
- MAN1B1 (mannosidase alpha class 1B member 1)
- MIR17HG (miR-17-92a-1 cluster host gene)
- MIR20A (microRNA 20a)
- MIR3667HG (MIR3667 host gene)
- MKNK2 (MAPK interacting serine/threonine kinase 2)
- NCAPD2 (non-SMC condensin I complex subunit D2)
- NEAT1 (nuclear paraspeckle assembly transcript 1)
- NOP58 (NOP58 ribonucleoprotein)
- PFKP (phosphofructokinase, platelet)
- PIP5K1C (phosphatidylinositol-4-phosphate 5-kinase type 1 gamma)
- RABGGTB (Rab geranylgeranyltransferase subunit beta)
- RANBP1 (RAN binding protein 1)
- RBM39 (RNA binding motif protein 39)
- RBMX (RNA binding motif protein X-linked)
- RC3H2 (ring finger and CCCH-type domains 2)
- RNF149 (ring finger protein 149)
- RPL17 (ribosomal protein L17)
- RPL17-C18orf32 (RPL17-C18orf32 readthrough)
- RPL23A (ribosomal protein L23a)
- RPL37 (ribosomal protein L37)
- RPL4 (ribosomal protein L4)
- RPS12 (ribosomal protein S12)
- RPS20 (ribosomal protein S20)
- SCARNA10 (small Cajal body-specific RNA 10)
- SCARNA14 (small Cajal body-specific RNA 14)
- SCARNA17 (small Cajal body-specific RNA 17)
- SCARNA6 (small Cajal body-specific RNA 6)
- SCARNA7 (small Cajal body-specific RNA 7)
- SCARNA9 (small Cajal body-specific RNA 9)
- SEC31A (SEC31 homolog A, COPII component)
- SEMA4C (semaphorin 4C)
- SF1 (splicing factor 1)
- SF3B3 (splicing factor 3b subunit 3)
- SKI (SKI proto-oncogene)
- SLC7A11 (solute carrier family 7 member 11)
- SLC9D1 (solute carrier family 9 member D1)
- SNHG1 (small nucleolar RNA host gene 1)
- SNHG12 (small nucleolar RNA host gene 12)
- SNHG22 (small nucleolar RNA host gene 22)
- SNHG29 (small nucleolar RNA host gene 29)
- SNHG8 (small nucleolar RNA host gene 8)
- SNORA13 (small nucleolar RNA, H/ACA box 13)
- SNORA24 (small nucleolar RNA, H/ACA box 24)
- SNORD101 (small nucleolar RNA, C/D box 101)
- SNORD111 (small nucleolar RNA, C/D box 111)
- SNORD121A (small nucleolar RNA, C/D box 121A)
- SNORD18C (small nucleolar RNA, C/D box 18C)
- SNORD19B (small nucleolar RNA, C/D box 19B)
- SNORD28 (small nucleolar RNA, C/D box 28)
- SNORD42A (small nucleolar RNA, C/D box 42A)
- SNORD42B (small nucleolar RNA, C/D box 42B)
- SNORD45A (small nucleolar RNA, C/D box 45A)
- SNORD45B (small nucleolar RNA, C/D box 45B)
- SNORD54 (small nucleolar RNA, C/D box 54)
- SNORD58B (small nucleolar RNA, C/D box 58B)
- SNORD58C (small nucleolar RNA, C/D box 58C)
- SNORD61 (small nucleolar RNA, C/D box 61)
- SNORD70 (small nucleolar RNA, C/D box 70)
- SNORD70B (small nucleolar RNA, C/D box 70B)
- SNORD72 (small nucleolar RNA, C/D box 72)
- SNORD89 (small nucleolar RNA, C/D box 89)
- SNORD9 (small nucleolar RNA, C/D box 9)
- SNORD90 (small nucleolar RNA, C/D box 90)
- SNORD91B (small nucleolar RNA, C/D box 91B)
- SNORD99 (small nucleolar RNA, C/D box 99)
- SRSF1 (serine and arginine rich splicing factor 1)
- SSBP4 (single stranded DNA binding protein 4)
- SUN1 (Sad1 and UNC84 domain containing 1)
- TAF1D (TATA-box binding protein associated factor, RNA polymerase I subunit D)
- THAP9-AS1 (THAP9 antisense RNA 1)
- TIPIN (TIMELESS interacting protein)
- TPD52L2 (TPD52 like 2)
- TPTEP1 (TPTE pseudogene 1)
- TRRAP (transformation/transcription domain associated protein)
- TSR1 (TSR1 ribosome maturation factor)
- UBAP2 (ubiquitin associated protein 2)
- UBE2I (ubiquitin conjugating enzyme E2 I)
- UNKL (unk like zinc finger)
- XIST (X inactive specific transcript)
- XPO1 (exportin 1)
- ZDHHC8 (zDHHC palmitoyltransferase 8)

RNA-binding protein and cell line: HNRNPUL1 K562
